microRNA set: Prickle1
Species: Mus musculus
Database: miEAA, NPInter mature

microRNAs (21):
- mmu-miR-139-3p
- mmu-miR-141-3p
- mmu-miR-183-3p
- mmu-miR-194-5p
- mmu-miR-1949
- mmu-miR-200a-3p
- mmu-miR-299a-3p
- mmu-miR-338-3p
- mmu-miR-345-3p
- mmu-miR-411-3p
- mmu-miR-466l-3p
- mmu-miR-467a-3p
- mmu-miR-467b-3p
- mmu-miR-467d-3p
- mmu-miR-467e-3p
- mmu-miR-467f
- mmu-miR-551b-3p
- mmu-miR-582-3p
- mmu-miR-669h-3p
- mmu-miR-669k-3p
- mmu-miR-669m-3p
